GO term: positive regulation of metaphase/anaphase transition of meiosis I
Species: Macaca mulatta
Database: Gene Ontology annotations
Description: Any process that activates or increases the frequency, rate or extent of metaphase/anaphase transition of meiosis I.
Identifier: GO:1905188
Synonyms: positive regulation of meiosis I metaphase/anaphase transition
Parent terms: is a positive regulation of metaphase/anaphase transition of meiotic cell cycle; is a regulation of metaphase/anaphase transition of meiosis I
Regulates: positively regulates metaphase/anaphase transition of meiosis I
Aspect: biological process
Evidence codes: IEA electronic annotation

Genes annotated directly (1):
- MAPK15 (mitogen-activated protein kinase 15): involved in, IEA
